LRRC53 (Homo sapiens): relations recorded in curated interaction databases

LRRC53 interacts with FBXW8 (BioGRID) [PMID 31343991]; OBSL1 (BioGRID) [PMID 31343991].